amylase activity
Sus scrofa, Gene Ontology annotations

Catalysis of the hydrolysis of amylose or an amylose derivative.

Identifier: GO:0016160
Parent terms: is a hydrolase activity, hydrolyzing O-glycosyl compounds
Child terms with annotated genes: alpha-amylase activity (5)
Aspect: molecular function
Evidence codes: IEA electronic annotation

Genes annotated directly: enables, IEA (5):
AMY2, I3LLP2, I3LSA5, LOC100153854, LOC110258046
